Organism: Homo sapiens
Source: ChEA3 tissue library, heart
Content: genes co-expressed with the factor in samples of this tissue

Co-expressed genes (300):
TEPSIN, YPEL3, RNF166, ARMC5, NEURL1B, JAG2, WDR81, ARRB1, PPIE, RIPOR1, PLA2G15, EEF1D, ING5, CLEC2B, CCM2L, ABO, TNFRSF14, IMP3, GABARAP, MED11, CFAP410, CHCHD5, SYP, ST6GALNAC6, VPS37B,
PSMB9, VPS51, RPL13, GBGT1, ZBTB45, CCDC32, TPTE2P5, DHRS4, BCDIN3D, NAA60, IFNAR2, GUSB, CROCC, GDPD3, BCL7C, TAP1, ZBED1, RCC1L, ARHGEF25, DEXI, TMEM35B, MATN1, GPR162, ANXA2R, ATP6V0E2,
LINC02881, ADIRF, FADD, BAHD1, AGAP2, RAB1B, COX20, AP003419.11, RTL1, THAP3, RP11-274B21.3, MTLN, CHEK2P2, ABHD11, SNAPC5, NDUFS7, RP11-195F19.5, ZSWIM9, CASP1, EOLA2, SH3TC1, ZNF316, PSMB8, LGALS9, ACAA1,
SLC25A34, AFG3L1P, TIMM23B, NUDT14, SLC9A9, HDX, GPS2, ABHD16A, ZNF341, CBY1, MRPS2, STUB1, NAPRT, MT1M, APOBEC3F, RASGRF1, UBE2Q2P16, MNT, PSMD7, OS9, LINC03040, GPR132, SLC35G2, DNAJB12, DHH,
TMEM42, AARSD1, SULT1A4, RPL13AP25, MBLAC1, TICAM2, RGS5, TPH1, ZSCAN5A, NEURL4, ZFTA, LAP3, CCDC13, SETMAR, HSD17B11, AP4B1, CTD-3088G3.8, TZMP1, ATG101, CELF6, C6orf47, ZSWIM8, RNASE4, SP110, ZNF205,
METTL1, OAS1, IK, DOC2B, MDP1, PNP, SPAAR, SULT1A3, OGFOD2, RP11-96L14.7, IGSF22, MROH1, GABARAPL1, H1-12P, BANP, CSPG4, NSFL1C, PLEKHO1, SPNS3, IQSEC3, DGAT1, RRN3P3, ITPRIPL2, OPLAH, IDS,
AGAP14P, CHMP6, FAM151A, GFER, ADGRG3, POMT1, PZP2P, MPDU1, ARL6IP4, CALM1, AGAP6, GANC, UBOX5, CH17-270A2.2, GNG2, RNF185, METTL17, POLR1H, KIAA0040, AC097374.2, SLC38A3, PCED1B, ZNF267, RBKS, SETD9,
ZNF32, C1QTNF9, PLAC9, POLDIP2, NOP53, LSM1, CBR3, EOLA1, CD27, NOL12, MAFIP, DENND2B, SLC50A1, WHR1, PCTP, ARHGEF15, SLC25A18, SLX1A, ZC3H10, AK1, CMTM2, ZMYND10, RP11-392E22.9, CCRL2, TGFBR3L,
MALL, ALX3, LRRC32, CTD-2083E4.5, BCAS1, ZNF727, EXOC3L2, LZTS2, EFR3B, UNC119B, GLYCTK, CD300E, CTDNEP1, CSNK2A3, RP11-211G3.2, TMEM265, ZNF337, LILRA6, OVCA2, RPS9P1, CROCC2, RASA4CP, SLX1B, ZFP41, RP13-512J5.1,
TLR2, MED6, L3MBTL2, TMEM256, LRRC77P, H2BP2, AAMDC, PRR34, RASA4, SELENON, C17orf58, TRGV3, GFOD3P, TEKT4, SERGEF, LA16C-306E5.2, EEF1DP7, BDKRB2, PTPN22, LILRA3, SORBS3, HCAR3, CTD-2666L21.1, FUT4, PIGBOS1,
NINJ2, ANKRD20A7P, RP11-949J7.8, ALKBH6, RP11-174O3.3, CT62, CHTOP, THTPA, PDPR, TMEM256-PLSCR3, PIK3R6, SEPHS2, CEL, RP11-727A23.1, FAM53C, RBFA, LTF, RAI2, CCNQ, ST7, SERHL2, PINK1, CD33, MPEG1, YTHDF3,
AMZ1, TEKT4P2, RP11-106M3.2, OR7E47P, CWC15, UFC1, KCTD13, APBB1IP, JRK, EMC9, CCND3, RNASE7, MT1E, C3orf86P, HPD, AP000347.4, C14orf93, MISFA, MSH5-SAPCD1, KIF9, TMEM128, ZFP92, LLNLF-187D8.1, APOBEC3A, CD48

Transcription factor: HLX (H2.0 like homeobox)
